Organism: Drosophila melanogaster
Source: GTRD 18.06 (part 2 of 2)
Method: at least one ChIP-seq meta-cluster of the factor in the promoter, -1000 to +100 bp from the transcription start site

Bound genes, continued:
IKKepsilon, stc, Brd7-9, CG4984, CG12851, nmd, CR44383, Nelf-E, Nuak, WDR79, Stoml2, Hyls1, pst, CG2694, Gp210, CG12698, CG31729, udd, Nup54, Capr, mRpL1, CG2310, CG32107, nanos, SH3PX1,
CG1896, Ras85D, lncRNA:CR31044, CG12096, Teh1, GlyRS, Nup214, lncRNA:CR41257, Svil, Golgin97, Miro, snoRNA:Me18S-C1366, Son, tRNA:Thr-AGT-1-5, RhoGAP100F, CG3792, mRpL17, CG11454, ND-B17, nmo, Ncc69, CG32832, me31B, tRNA:Ala-AGC-2-4, Atg18b,
CG5478, snama, Cpr60D, Cep97, CG3764, CG9801, Acsl, phtf, nonC, RpS4, pths, CG6398, lncRNA:CR46006, Plap, EcR, tty, CDase, rdgBbeta, asRNA:CR44996, RpL18A, CG31915, ICA69, egg, corn, tRNA:Ala-AGC-2-6,
CG10444, Gdap2, mib2, CG34136, Dph4, Idh3b, tRNA:Pro-AGG-1-5, RhoGEF4, Clbn, Usp39, D19A, Pino, CG10171, tal-2A, RpS18, Nop56, tRNA:Arg-ACG-1-8, Usp15-31, CG8010, tRNA:iMet-CAT-1-4, M6, Rpt4, Tnpo-SR, klu, Corp,
Dark, tefu, CG2852, slp2, JhI-21, Kap-alpha3, Indy, Crtc, CG4619, CG34021, TAF1B, CG1902, CG11123, dlp, FBgn0015393, mei-218, alpha-Spec, unc-119, Dpm3, orion, Ltn1, alpha-Catr, Stt3B, Mgtor, asRNA:CR43467,
Paip2, tRNA:Lys-CTT-1-7, asRNA:CR44989, CG1636, CG13005, a6, Pop1, bys, lncRNA:CR46258, pdm2, Nup37, lncRNA:CR33963, Adss, MED10, vlc, l(1)G0020, Vha100-2, barc, CG16868, Tsp39D, Atg16, CG33792, FBgn0029899, X11L, Hrb87F,
CG33096, p47, Tpt, CSN8, Polr2H, CG17002, tRNA:Arg-TCG-3-1, Trim9, tRNA:Pro-CGG-3-1, Cals, GCS2alpha, tRNA:Ser-AGA-2-2, Pngl, Rpn6, sno, TfIIA-L, CG30414, CG6550, CG5861, bnl, tRNA:Arg-TCG-4-1, CG11444, lncRNA:CR44209, CG14860, eIF3a,
CG5721, sqd, pyd, pira, lectin-22C, pre-mod(mdg4)-Z, DCAF12, modSP, sax, Dek, CG32320, nan, gdl, spg, Abcd3, CG15356, CG46309, wisp, CG8617, CG10177, CkIIbeta, CG14244, CG12384, Cdc5, CG32772,
sigmar, CG14339, LRR, mor, CG14757, dsx, CG11811, Ank, tRNA:Leu-CAA-1-1, lap, htt, CG14805, SkpB, lncRNA:CR43995, Neb-cGP, chm, eIF4A, CG4612, Rbpn-5, SCCRO4, Gint3, tei, CG30159, Spt6, asRNA:CR45895,
RpL24, Uck, CG9018, CG7168, Pink1, Ssadh, CG3009, GC1, CG1620, LanA, Nt5a, Bcat, mdy, asRNA:CR44030, Ccdc85, lncRNA:CR45618, PEK, tank, trr, CG7227, Tlk, Sox102F, PCNA, MED8, HisRS,
P5CDh1, Raf, RpL37-1, Gabat, CG32066, CG33791, Atg5, CG17746, Brd8, FBgn0031821, fz4, CG11414, Wdr82, eyg, CG12395, tRNA:Ser-GCT-2-4, CG7707, CG34355, Pez, CG13192, feo, CG42258, Pur-alpha, CG8908, Xrp1,
mRpL45, RpS17, CG30156, Argp, Nf-YC, Stim, Met, alc, CR40190, mir-4968, snoRNA:U14:30Eb, CG33144, CG10324, tRNA:iMet-CAT-1-2, lncRNA:CR43951, Letm1, Nup358, CG30020, Trpgamma, Cisd2, otk2, CG33679, ERp44, CG3529, CG42271,
snoRNA:MeU6-A47, Dscam1, CG1407, WRNexo, Rnf11, nonA, HDAC4, lt, CG15362, Uba5, CG1662, RanBPM, pre-mod(mdg4)-J, hry, l(3)05822, His2Av, CG34308, CG1575, CG13605, CNBP, caly, GCS2beta, tRNA:Tyr-GTA-1-7, CG31279, CG33932,
CG7668, ari-1, CG6106, gny, r, CG4174, pall, wda, cpa, CG14621, rb, Dhc36C, CG12084, msl-3, Prx4, tRNA:Cys-GCA-3-1, LPCAT, Rich, CG31523, aux, Dlc90F, snoRNA:Psi18S-1086, Phm, CG44838, PCNA2,
l(2)k09022, CG8675, asRNA:CR44653, ThrRS, Megf8, dnt, Gbeta76C, Pkn, lncRNA:CR45221, Aprt, RhoGAP68F, CG18132, dwg, cactin, CG31021, CG33981, ATbp, beta'COP, Myo31DF, HPS4, smp-30, Tfb1, Kat60, RNASEK, UQCR-11,
CtsK1, CG42495, CG17562, hyd, Tet, CG12054, CG2926, lncRNA:CR44536, sicily, Ide, pre-mod(mdg4)-H, CG9902, Nup43, Vha36-1, Serinc, kibra, Pka-C1, CG3679, Hem, CG12608, Kyat, GluProRS, CG8066, hop, Art4,
mRpS30, tRNA:Gly-GCC-1-13, ab, tRNA:Tyr-GTA-1-8, tRNA:Thr-CGT-1-3, Cse1, CrebB, Nup44A, dmrt93B, fus, mRpL37, Lrr47, wapl, Caf1-105, eco, CG43062, Vha13, CG6567, AIMP1, CG15317, tRNA:Arg-ACG-1-7, Girdin, Ccdc58, CG7065, CG42512,
eEF1beta, Gga, Egm, hay, Rcc1, ScsbetaA, FAM21, CG1513, Ppt2, CG14441, Rab21, CG13742, msl-1, Drsl6, Atxn7, fend, lncRNA:CR44762, uzip, wek, rasp, Flacc, tRNA:Val-CAC-2-4, Rtel1, Ge-1, lilli,
SdhBL, upd1, Eglp1, lncRNA:CR44415, norpA, mth, Lis-1, CG11035, polo, Orc3, Yod1, bi, Naa40, Anp, CG11779, l(1)10Bb, tRNA:Ala-AGC-1-1, 14-3-3epsilon, FBgn0052226, MED7, Hipk, Jarid2, CG2200, PDZ-GEF, homer,
lncRNA:CR44056, Nle, CG44774, HINT1, CG17597, Pak, mRpL41, FBgn0267912, D19B, lncRNA:CR45400, Asph, hook, Spg7, Tif-IA, Exn, NiPp1, PlexA, RpS6, CG46307, CG31789, sktl, dpr18, Duba, lncRNA:CR45962, pes,
RapGAP1, ClpP, CG33228, Septin4, eIF5, CG5056, CG33672, Ns3, tRNA:Glu-CTC-1-1, Clamp, CG11362, CG2006, PRAS40, Cpes, CG10466, Wdr62, sncRNA:641, asRNA:CR45806, Dpm2, cdi, Ggt-1, CG5292, CG9344, CG33722, CG6961,
Taf6, CG12081, asRNA:CR45612, CG31922, fax, CG13775, CG11267, CG8202, CG8414, CG17625, Pus10, CG13088, Ntf-2r, CycA, Cdc7, mop, Tsf2, NKAIN, lncRNA:CR43604, Prosbeta5, tRNA:Glu-TTC-1-3, Cap-H2, Abd-B, lncRNA:CR44103, CG9114,
dap, CG3625, kat80, Mpcp2, qsm, CG1598, dock, SuUR, prd, CG7741, G9a, Lhr, dao, Mkrn1, Mkp3, 4E-T, CG1943, MFS16, Ufc1, CG30122, GABPI, CG13970, ATPsynO, lncRNA:CR43498, Mccc1,
CG11474, tRNA:Arg-ACG-1-9, CG4476, Prosbeta1, VhaPPA1-1, alpha-Man-Ia, CG14657, Elp3, Eo, foi, Sfmbt, Trc8, CG4293, Ubc4, Atg3, CG14435, His2A:CG33865, Rnp4F, RpL38, uex, tRNA:Ser-GCT-2-1, Dyb, asRNA:CR46263, Nup35, mtd,
Dora, ValRS, CG6843, CG10341, Tusp, Nt5c, tRNA:Leu-CAG-1-3, ChLD3, timeout, Nbr, mrva, Lrch, snoRNA:Psi28S-1153, Mvd, Zdhhc8, Slmap, Aduk, Art1, nej, Tnpo, VhaAC45, tRNA:Gly-GCC-1-1, asRNA:CR45891, tRNA:Arg-TCG-3-4, tRNA:Thr-CGT-1-2,
snRNA:U2:34ABc, Cys, p120ctn, SmD1, Sur-8, egr, Trs23, tRNA:Arg-CCT-1-3, mei-P26, CG32579, CG14903, CycT, Ric, Ythdc1, Agpat3, FBgn0026370, Srp14, CG16787, tRNA:Leu-CAG-1-8, PGRP-LE, tRNA:Asp-GTC-1-4, Orc2, Naa60, CG1910, CG18259,
lig, CG31342, CG10465, RpL22, CG8026, puml, CG33465, Madm, crq, l(2)09851, Rb97D, ifc, Gnpat, Sce, CG13430, UbcE2M, Top1, CG31064, pan, roh, Tim8, tRNA:Leu-CAG-1-4, His-Psi:CR33805, Rab30, CG3894,
Cdk1, CG4360, mRpS11, tal-1A, tRNA:Lys-TTT-2-2, CG3436, BckdhB, abs, Rab39, RluA-1, CG32486, Lamtor2, Dfd, CG3534, XNP, Antp, snoRNA:Psi28S-1232, CG13484, Myb, CG9776, CG17327, tRNA:Arg-CCT-1-1, Galphaq, MESR6, pnut,
CR43142, ACOX1, CG18749, CG42663, tRNA:Arg-TCG-1-1, BRWD3, Kpc1, cg, Cerk, tRNA:Cys-GCA-1-4, CSN6, CG16888, Flo2, Tis11, Tudor-SN, Hecw, cindr, CG43759, fzr, jumu, tRNA:Lys-TTT-2-1, Orc5, CG6700, IntS2, Dhps,
c(3)G, lncRNA:CR44440, CG5388, CG11095, CG13917, eIF4EHP, CG15628, Hsc70-5, SMC5, btd, nemy, Sec61beta, CG8635, CG7101, PGAP5, MSBP, fab1, CG7966, ssp2, bcd, par-1, caps, apolpp, CG9986, Polr2I,
lectin-28C, FucT6, Oda, kmr, Ent1, lncRNA:CR44338, mRF1, CG43796, FBgn0035707, pre-mod(mdg4)-P, CG12112, Tpc1, CG40191, CG32795, Non2, RpL31, tau, sprt, CG10600, Prosalpha5, AGO1, asRNA:CR43609, Sans, Drak, Grip,
Ho, REPTOR-BP, mim, Nprl3, CG18428, Sp1, tRNA:Phe-GAA-1-2, Rab14, HIPP1, CG4882, CG42353, insc, CG12375, Snx16, CG9581, tRNA:Val-TAC-1-1, tho2, mRpL35, ATPsynC, kst, chico, CG4440, CCT3, LTV1, CG31344,
PIP4K, CG2614, shrb, cib, tRNA:Ala-AGC-2-8, tRNA:Arg-ACG-1-2, fmt, Galk, tRNA:Ala-CGC-1-3, CG2082, HP5, l(3)76BDm, Rca1, Mpp6, ppk5, scf, tRNA:Glu-CTC-3-6, CG32767, Sps2, snoRNA:Me28S-A774b, CG3594, lncRNA:CR43280, stwl, mRpL33, CG5767,
FBgn0265434, Mkp, nudC, Ptx1, Tsp26A, Spt-I, tRNA:Thr-AGT-1-4, CheA56a, kkv, Cap-G, Mcm7, ergic53, Spag1, CG34353, FBgn0037636, lectin-24Db, M1BP, Agpat1, Ibf1, comm, Su(var)2-HP2, slmo, tRNA:Asn-GTT-1-5, CG12929, CG7133,
cert, CG31688, RpS20, CG33272, CG2225, Np, sad, CG10418, Chi, CG6340, Prosalpha4, ras, yellow-g, CG17129, CG18766, CG16711, Dpit47, CG30094, RpL26, CG4239, asRNA:CR44850, RpL27A, Afti, lncRNA:CR44986, her,
tRNA:Gly-GCC-1-12, CG13365, ghi, Hmt-1, Mo25, CG3698, CG13392, CG11756, AP-1gamma, peb, l(2)k10201, Rrp45, CG3036, Fibp, tRNA:Thr-TGT-2-4, Syx18, PolA2, TTLL12, Boot, sgg, CG17574, rod, Rpn13, Tnks, spn-B,
Sema5c, Hel89B, tRNA:Leu-CAG-1-7, Alp12, snoRNA:Psi18S-1275, Mcm2, SdhA, COX7A, CG12129, Cbp20, sturkopf, Snx3, smog, mam, trus, CG1571, bif, PolrMT, msi, CG11882, mof, Dredd, lgs, CG14545, IKKbeta,
btsz, Shc, Trf4-1, sw, Mdh1, Nup50, dmt, CG18170, CG6254, RpS14b, erm, FBgn0038421, Su(var)2-10, mir-303, tRNA:Glu-TTC-1-1, CG32856, CG11403, scramb1, sub, RpS13, Fili, FBgn0260441, asrij, FBgn0058178, lncRNA:CR45670,
sncRNA:430t, CG10949, CR43361, Naxe, Vps45, Ufl1, Gmap, CG8173, lncRNA:CR44805, Sec23, snoRNA:Me28S-G3255a, Axud1, GATAd, CG15771, ckn, Cyt-c1, PAN2, Zip89B, brm, CG43736, Vps36, CG6707, asRNA:CR11538, snoRNA:Me18S-A469, emc,
tRNA:Gln-CTG-3-1, pros, spdi, CG31075, MICAL-like, CG10038, Scsalpha1, Moca-cyp, CG7970, sff, wrm1, Tim23, CG34164, CG15891, slmb, snoRNA:229, Mrm2, CG45101, rumi, bol, Syx17, GlcAT-P, CG18213, Rbf2, Mfap1,
NFAT, Roc2, DAAM, dco, NdufA3, Zip48C, lncRNA:CR46085, CG1582, tRNA:His-GTG-1-2, trn, edl, CCT8, CG8788, tRNA:Asp-GTC-1-2, Kap3, dpr19, CG7789, mod(mdg4), lncRNA:CR44206, CG6693, CG42724, ND-19, CG11109, CG5196, aus,
CadN, PIG-L, Pcif1, CG8929, CG2906, ubl, CG9175, snoRNA:Me28S-C2645c, CG33095, Chd3, PolE2, Psi, cnn, mRpS18A, CG14324, RpL18, kdn, CG9485, RpL12, kek4, CG12159, CG7182, asRNA:CR43957, CG31223, Ddx1,
CG33230, Hsp60A, CG42535, CG10931, CG2938, CG30394, Nadsyn, snoRNA:185, Orc4, bru3, Sulf1, C3G, CG31368, CG4318, bic, Vps2, Daxx, mir-iab-4, Ice1, bc10, Spf30, snoRNA:Or-CD11a, glu, tRNA:Leu-TAG-1-1, FBgn0021818,
tko, cv, Cyt-b5, Mkk4, Hil, CG31800, Vps13D, twit, Tgi, CG42488, CG11200, CG10731, tRNA:Tyr-GTA-1-3, DIP-alpha, Myo10A, EMC2B, Arpc2, RhoGAP1A, p38b, ktub, CG17734, CASK, CG11168, CLIP-190, tRNA:Arg-ACG-1-5,
IntS8, Zir, Kr-h2, CG7728, solo, TMEM216, CG5569, regucalcin, CSN7, wfs1, tRNA:Tyr-GTA-1-4, CG6066, CG34007, Ptp61F, lncRNA:CR45473, CG15118, Slc25A46a, Noc3, CG17841, vers, GLaz, SF2, Cul2, CG15208, phyl,
su(sable), MED9, Fbxl7, boi, CR33319, CG13380, CG8152, CG3198, ND-AGGG, CG4598, Echs1, His3.3B, wdn, RpL7, Btk, Pfdn5, asRNA:CR42871, Stip1, eIF4B, rau, tRNA:Thr-AGT-1-3, alphaKap4, Vps16A, croc, Hira,
CG11504, CG1172, hpRNA:CR18854, Desat1, dally, RNaseMRP:RNA, Pka-R1, tRNA:Trp-CCA-2-1, mir-4981, RN-tre, CG9630, Apl, CG14043, CG17977, ihog, CG1309, sna, Utx, Ank2, Rlip, snoRNA:Psi18S-176, crc, snoRNA:gcl-a, Irc, Gdi,
IFT52, l(1)G0320, CG4949, CG13001, Eb1, RpS24, Or67b, CG14450, CG8765, Optix, ctp, Wsck, CR45716, Dcp-1, epsilonCOP, tRNA:Lys-CTT-1-10, Uev1A, l(3)L1231, Rok, Pex2, mtSSB, ave, stck, ReepB, Spn88Eb,
CG10445, CG34345, ref(2)P, Ype, tRNA:Gly-GCC-1-6, trio, Mapmodulin, Sting, Prosbeta6, mute, CG42788, mir-124, Fak, CG6791, Not3, rin, ken, Nin, CG1812, CG14641, Diap1, Mvb12, CG31125, tRNA:Asp-GTC-1-9, ATP6AP2,
Sse, Gyf, kuz, Doa, shv, Prx6a, Agpat4, CG8613, CG32982, Dbp80, Act5C, Cdk12, CG30120, ash2, CG4497, CG13603, CG7692, Paip1, CG4080, Zif, CG6230, MCTS1, tRNA:Gln-CTG-4-1, Ulp1, FBgn0003888,
E(spl)m4-BFM, Trap1, CG34288, FBgn0029082, mthl2, Ada2b, ptc, Amph, nxf4, dbo, eIF5B, RpL36A, nero, daed, CLS, Parp1, Ndae1, Mgat1, CG4678, Pgls, Notum, CG8230, KLHL18, CG8441, Elp2,
r2d2, CG4238, mars, CG10343, FBgn0028993, Setx, Pten, Cyp40, for, tRNA:Leu-CAG-1-6, Abp1, Sara, ecd, Nrx-IV, Ncoa6, CG8366, Ptp4E, Glo1, CG1416, zfh2, MCPH1, primo-1, CG11178, CG11857, tRNA:Thr-TGT-2-5,
CG12605, lncRNA:CR43907, Grip75, CG10479, Sirt4, lncRNA:CR45725, Vta1, Syb, FBgn0265193, CG1354, PCID2, tay, Npl4, Dsp1, sdt, PGAP1, EndoA, Past1, tRNA:Ala-AGC-2-7, IleRS, CG31122, tRNA:Gly-GCC-1-3, ScpX, pigs, CG44286,
janA, eIF3b, Spn55B, Nipped-A, CG3777, Cp110, Ppa, asRNA:CR43425, Cip4, Toll-7, sta, Tdrd3, Nup93-1, mmy, mi, Fatp1, Polr1H, CG1542, CG9205, lncRNA:CR44966, CG17544, CG12974, Dhdds, Cf2, fry,
RpL11, vap, Rbp1, Sdc, mir-279, dos, CG10565, CycH, CG10283, mld, qm, ArfGAP3, CG17141, mRpL47, asRNA:CR44368, CG6845, asRNA:CR45008, RAF2, pbl, Drice, CG31626, CG15517, asRNA:CR45479, CG11052, lncRNA:CR43808,
CG14645, CG5521, tRNA:Gly-TCC-1-1, CG42536, CG14646, ko, XRCC1, Usp14, Cdc42, mxt, ATPsynE, Dlg5, RhoGAP71E, eIF3l, mir-3643, SkpA, Gem3, Gpdh3, CG11089, Egfr, NSD, mbt, SLIRP2, Klp10A, Vps52,
tRNA:Glu-CTC-3-1, l(2)34Fd, CG1764, CG14210, CG7460, FBgn0004364, CtsL1, a10, CG11975, Naa20A, RpL5, lncRNA:CR44763, CG17202, snoRNA:Me28S-G3253, tRNA:Met-CAT-1-4, CG10802, mRpL4, Atg8a, Rpn11, ph-d, CG13029, Cpsf160, Pomp, tRNA:Cys-GCA-1-2, asRNA:CR44169,
CG14647, CG18596, TM9SF3, Orcokinin, Liprin-beta, ND-B14.7, CG8892, U2af38, Scgbeta, mRpL3, CG7914, CG2931, CG9609, slgA, RpS28a, Spps, CG10222, CG6983, Galphas, CG46303, lncRNA:CR43242, ncm, Spt20, Prosalpha6, CG14440,
pho, tRNA:Asn-GTT-1-2, nxf2, CG10866, tRNA:Gly-TCC-2-2, lncRNA:CR45463, Ptp69D, tRNA:Lys-CTT-1-11, CG13398, CG30065, TBC1D5, NTPase, beat-Ia, CG5787, Polr2F, Fis1, tRNA:Thr-AGT-1-6, Trmt112, CG42542, Nup153, CG1628, 14-3-3zeta, Atu, CG3902, Traf4,
snRNA:U1:95Cc, CG11122, CG7655, flr, Slbp, CG10232, CG7029, mthl1, bmm, CG2076, lab, Secp43, Apc, Cks30A, CG7044, RpL30, CG43739, Mtap, lncRNA:CR44539, melt, PI31, eIF3c, CG3407, Dis3, MAPk-Ak2,
ftz-f1, tRNA:Lys-TTT-1-1, pre-mod(mdg4)-L, pod1, Lipt1, Mt2, Etfb, kune, CG7332, CG2909, MED19, CG5346, tRNA:Tyr-GTA-1-2, heca, CG3402, Herp, Nf1, RpS2, Cat, EloB, CG2202, borr, CG2972, SdhC, CG8861,
Sema2b, Tsp86D, CG14252, stas, CG6083, CG9003, CG2321, Vlet, CG10663, VhaM9.7-a, CG10973, Snap24, tweek, jagn, Rubicon, Sar1, dib, tna, tRNA:Arg-TCT-1-1, CG1024, atos, tRNA:Ile-TAT-1-2, CG5808, CG6805, beat-IIIc,
CG7791, CG11638, SCCRO3, Tsp42Ee, tRNA:Asp-GTC-1-5, CG4627, CG16903, pcs, Root, Rala, CtsF, CG3430, Sumo, MED26, lncRNA:CR44662, CG5439, CG2712, CG1233, Sac1, CG6592, tRNA:Ser-GCT-2-3, caup, beta-Man, FBgn0053199, myo,
Pbp95, Tip60, Vps60, CG7275, Nup58, egl, tud, CG16972, Ndc1, pico, toc, ftz, CycB, danr, CG15014, sgll, CG3740, CG11396, CG2017, tRNA:Val-AAC-2-3, CG12194, CG9636, Lrt, snoRNA:Me18S-C1968, tRNA:Val-CAC-2-3,
mgl, CG3776, CG1703, Rpn5, CG4707, Lk6, CG11970, pasi2, lin-52, Prp39, mRpS25, RpS27A, mei-38, tRNA:Ala-AGC-2-9, wuho, Kdm5, CG5149, dj-1beta, Hr78, CG11360, CG5986, Kmn2, CCT4, morgue, mir-4918,
RpL29, Sec61gamma, sesB, cana, ema, CG4896, pre-mod(mdg4)-O, CG15404, CG42806, RpS26, mthl15, tRNA:Cys-GCA-1-3, CG7322, Pih1D1, grnd, moi, tRNA:Pro-TGG-1-1, CG17855, CG8064, prtp, lncRNA:CR44556, CCT7, CG1671, vir, FBgn0285962,
Srlp, spin, CG6659, msn, Su(var)3-3, CG32409, Fbl6, Fas1, Ekar, pr, usp, SmE, tRNA:Ala-AGC-2-1, asRNA:CR46104, CG5112, Rab10, Rsbp15, l(2)gl, CG30389, Ccz1, Nipsnap, CG12567, Pdhb, CalpA, CG9577,
Ythdf, htk, lncRNA:CR44809, Ciz1, sip3, frj, tRNA:His-GTG-1-4, Cep135, TAF1C-like, RagA-B, CG13912, asRNA:CR44592, Rlb1, VhaAC39-1, Polr2E, l(2)dtl, CG46311, ci, CG15375, Hcf, Regnase-1, hbn, Cmtr1, scny, mod,
mRpL19, CG3040, Ilk, omd, CG7840, Art7, tRNA:Gln-CTG-1-1, form3, Rel, CG31195, SpdS, sav, mdu, snoRNA:Me28S-C3227a, Ntf-2, tef, vri, colt, Bet1, Josd, Rab8, Uhg3, FBgn0036998, FeCH, lncRNA:sphinx,
CG6294, tRNA:Leu-TAG-1-2, sky, RpL3, eag, CG5653, CG9030, ND-49, CG5114, enc, RpL6, csw, CDK2AP1, mRpL13, COX7B, CCT1, Rheb, Mppe, MFS10, tRNA:Leu-CAA-2-1, CG3808, Uhg5, Tango5, Cyfip, mri,
CG16717, Toll-6, Trmt61, Lsd-2, CG9795, LManII, CG8389, CG3909, Trf2, smid, CG3760, CG41378, NfI, Gnptab, snoRNA:Psi18S-996, CG11699, CG11714, Bap55, CG7656, chif, Lsm12a, CG8149, CG10026, Alh, bocks,
tRNA:Lys-CTT-1-1, FBgn0263740, CG13344, CG5916, stmA, CG3847, CG34203, GstD11, CG14990, CG42680, UQCR-6.4, CG11788, Sap-r, fog, lncRNA:CR44759, CG10914, Skp2, Xrcc2, mad2, Pc, tRNA:Ser-GCT-2-5, CG13707, CG11417, RpL41, shn,
Fim, CG12848, pelo, CG7739, CG32195, CG12128, jvl, Arp1, Lar, Mau2, Tmem214, CG1236, AnxB11, CG6023, CG8837, RNF220, babos, CG34250, ND-24, Pgant3, Hsf, snoRNA:Psi28S-2949, CG43867, CG15386, tRNA:Cys-GCA-1-1,
Ggamma1, SmD2, snoRNA:Me18S-A1576, oaf, d4, CG41128, Trx2, RpL13, Targ3, Ripalpha, mib1, tRNA:Gln-TTG-2-1, Coa7, CG5742, Taf4, tRNA:Asp-GTC-1-10, eIF4E6, robo2, Nthl1, alien, tRNA:Arg-ACG-1-4, blp, FBgn0086047, RpS3, plu,
Pgant9, CG3061, elav, CG9752, tRNA:Gly-GCC-1-9, CG2701, STUB1, squ, CG8478, Lkb1, Nmnat, aurA, FBgn0028974, CG7156, CG7747, HemK1, CG4390, CG14478, CG41099, Snm1, CG13949, Inx2, MTA1-like, kay, mnb,
snoRNA:M, CycD, fu, E(bx), ana1, Lipt2, REPTOR, Alg9, Membrin, rst, syd, CG7120, hng2, CenG1A, nsl1, BG642312, Art8, mus312, Lpin, snoRNA:SC35-b, CG17683, CG5174, CG7945, ldbr, dbr,
SMC3, meigo, Nasp, GCC185, CycK, Gp150, asRNA:CR43629, Acbp1, Brf, CG33298, RpL39, pyr, fl(2)d, vn, l(2)05714, CG34376, CG12909, bgcn, Arpc1, lncRNA:CR45444, DIP2, CG10405, ITP, Pop4, DEF8,
tRNA:Asn-GTT-1-7, Uhg2, Nadk1b, Pgant5, AspRS, Lmpt, lncRNA:CR45478, CG15443, Alg-2, kcc, CG13623, tRNA:Glu-CTC-3-3, CG17636, CG17721, Gas41, CG43072, CG1951, mys, Myo81F, Scsalpha2, mir-4942, CG15111, Spec2, Fnta, CG7650,
CR14117, Fign, ms(3)K81, Calr, asf1, snoRNA:Or-aca4, Stat92E, CG14762, Tl, Grip84, Mvk, Pex13, Brca2, Gk2, Lamtor5, CG11980, CG14194, Top3beta, Pdk1, fj, CG8249, snoRNA:U49:66Da, CG8939, CG7148, bon,
Mob4, gzl, CG7341, drongo, RpS23, Kap-alpha1, lncRNA:CR32218, Ppat-Dpck, asRNA:CR46107, Lztr1, CG13086, Gtpx, Parg, CG4610, LManI, Elp1, CG8188, RabGGTa, CkIalpha, dtn, CG13551, Ndfip, U3-55K, oc, CG32554,
CG6962, frtz, CaMKI, anne, Clc, Ada2a, tRNA:Trp-CCA-2-5, CG10353, Mob2, Pof, dpn, noc, CG5276, Caf1-55, unc-13, CG32814, Eph, Spt7, bel, ATP8A, CG6425, Ndc80, CG7386, P5cr-2, mRpS7,
CG17648, Adar, CG7872, CG4622, Sf3b1, lncRNA:CR45165, Pi3K92E, cic, Hydr1, Mcm5, Polr2D, E(var)3-9, tRNA:Ile-TAT-1-1, hrm, CG32436, Xe7, MnM, Rad51D, Tbc1d8-9, CG7115, unc, T48, CG7006, CG3008, Mef2,
tRNA:Val-AAC-1-1, CG13334, IntS4, NaPi-III, RpS5a, yps, LanB2, Scm, alpha-Man-Ib, crim, Pepck1, CG14561, DUBAI, CG44000, CG45089, SelG, Plc21C, ND-B16.6, DnaJ-60, EMC4, zf30C, Vps33B, U2A, kug, dom,
CG18011, CG11927, Lnk, mRpS21, CG8745, cact, CG34253, CG7071, HDAC1, CG4970, tRNA:Val-CAC-2-5, Rab7, CG9875, MYPT-75D, su(f), stl, CG42336, Ref1, Spx, ss, osa, Acyp2, Cyp6a16, Nop17l, lncRNA:CR46119,
CG9917, CG31457, Csp, l(1)sc, FBgn0259705, Sirt7, tex, Rcd2, Atox1, CG3104, CG9426, snRNA:U2:38ABa, Tfb4, fz, CG4338, Uhg8, tRNA:Asn-GTT-1-10, CG45049, wake, mRpL40, CG13220, waw, SMC2, CG2247, pita,
TfIIFalpha, brv3, RpS11, CG13926, su(w[a]), CG2218, tup, Roc1a, gudu, tRNA:Pro-TGG-1-3, sba, CG42307, rgr, lncRNA:CR43686, Saysd1, Noc2, CG17650, tRNA:Phe-GAA-1-8, FBgn0039450, mir-4949, alphaTub84B, Liprin-alpha, CG4455, CG11263, CG44242,
MFS3, CG43737, Ranbp16, Srrm1, CG9839, rempA, lama, Dgp-1, Cmpk, PNKP, puc, tRNA:Lys-CTT-1-13, Ten-a, CG2924, psidin, CG1965, tRNA:Asn-GTT-1-6, lncRNA:CR45472, Asap, tRNA:Asn-GTT-1-4, Gmer, mago, tRNA:Thr-AGT-1-1, Fur1, CG8326,
CG17508, CG32176, Rop, CG8516, CG7744, Cadps, Paf-AHalpha, lncRNA:CR44726, Cul4, EMC2A, Ku80, asRNA:CR43809, CG12379, CG9849, UQCR-Q, Ifrd1, lncRNA:CR45717, twin, vib, CG31301, Bre1, sbm, Rab1, CG13630, mRpS16,
LRP1, Csk, CG18081, CG2201, tRNA:Trp-CCA-2-6, ATP7, H, Prp3, Ptp52F, CG3651, janB, Gprk1, CG4751, RabX1, mrt, MED14, mtsh, CG10616, CG10376, CG17834, RpS7, Pif1B, CG43066, Tbc1d22, Pmm2,
Vrp1, Gprk2, Mfe2, CR33222, Tollo, CG5359, HtrA2, CG42245, Obp47b, Pgk, conv, mei-S332, MEP-1, CG13692, CG6153, Tim17b, CG7326, Usp32, Hr39, SF1, CG5445, kz, lncRNA:CR45212, Uba1, CG7483,
MRG15, CG14104, gol, Invadolysin, Dlip3, CG10013, unc-4, mei-41, ric8a, lncRNA:CR45530, Axs, tara, Strip, gro, Syn2, CCT6, IM18, Usp16-45, Ack, CG13766, Polr3D, CG33995, tRNA:Glu-CTC-3-8, CG10340, CG3251,
CG32473, Phf7, CG1640, CG7849, CG34132, JMJD4, CG12121, snoRNA:U14:30Ea, roq, snoRNA:Me28S-G980, CG6766, Adck5, SKIP, tRNA:Ser-AGA-2-1, Hsc70-3, Pcyt1, Tbcc, ksh, Rab11, U4-U6-60K, rno, clu, MESR4, Afg3l2, xit,
CG34290, CG17230, muc, mRpS17, AP-1sigma, hiw, Nf-YA, dgt3, wb, CG2224, asRNA:CR45270, Acadvl, DNAlig1, tRNA:Ser-AGA-3-1, CkIIalpha-i3, BTBD9, CG42497, mir-3645, CG11755, Gbeta13F, DPCoAC, CG15414, Adk2, mir-4910, SREBP,
tRNA:Ile-AAT-1-6, Vap33, CkIIalpha, CG13896, PlexB, apt, tRNA:Arg-TCG-2-1, eIF4E1, snRNP-U1-C, Pabp2, TfIIS, sws, Rpn10, Usp10, Vps13, CG6664, S6k, Pfrx, sty, MAN1, CG10903, CG10139, VhaSFD, Manf, Jupiter,
Xbp1, Dyrk2, CG18273, RhoU, Bruce, unc-5, Cortactin, CG11076, tRNA:Arg-CCT-1-2, CCHa1-R, mir-995, NHP2, FBgn0027885, CG18659, asRNA:CR44107, Gclm, adp, BCL7-like, l(1)G0289, CG4860, CG9328, Zyx, Tango2, nolo, vvl,
tRNA:His-GTG-2-1Psi, CG11409, CG2656, krz, jet, CG11456, Arfip, CG9044, pad, tRNA:Gln-CTG-2-5, Slip1, Cdc50, gwl, comm2, snRNA:U5:23D, AMPKalpha, Smyd4-4, FBgn0266421, tRNA:Pro-CGG-2-3, RpL35, Wee1, CycG, tRNA:Val-AAC-2-4, RpS19a, tRNA:Met-CAT-1-3,
CG34054, oys, eas, Tm1, Dref, jar, srw, tRNA:Leu-CAG-1-5, Mst84Dd, bun, klg, Neos, Smyd5, koi, asRNA:CR44843, Deaf1, SP1173, rux, vari, Or88a, CG5021, CheB93a, Swt1, Pat1, ND-15,
hts, tRNA:Val-AAC-2-1, Cad87A, ssx, CG13384, endos, Axn, rdx, tRNA:Ile-AAT-2-1Psi, dpp, Efa6, drm, Nadk1a, CG8046, SWIP, Wdr33, Nnk, CG42239, snoRNA:Me28S-C3227b, Coq7, CG15525, FBgn0051713, Chc, lncRNA:CR44092, hh,
cav, INPP5E, tRNA:Thr-CGT-1-1, grsm, eIF3f1, CG12713, ics, tRNA:Leu-TAA-4-1, ACXD, crok, B-H1, Sox21b, Idh3a, tRNA:Lys-CTT-2-1Psi, Trm7-32, lncRNA:CR32582, CG12702, tRNA:Glu-CTC-3-5, Srg3, fs(1)K10, spoon, RfC4, CG7430, fwe, asRNA:CR42547,
snRNA:U5:63BC, Exo84, Fmr1, Hacd2

Factor: not (non-stop)
